Set: 12969976-Table1
Species: Homo sapiens
Database: Harmonizome dataset GeneSigDB Published Gene Signatures
Study: PMID:12969976
Link: http://genesigdb.org/genesigdb/signaturedetail.jsp?signatureId=12969976-Table1
Set type: PubMedID
Association: gene-PubMedID associations by PubMedID of publication reporting gene signature
Measurement: association by data aggregation

Genes (91):
CSF2, CNNM2, TFR2, CALR, TRIM32, USP9X, JUN, CD63, RAN, UBB, ANGPT1, DKC1, KIR2DL4, TMC6, FOS, ZNF91, CFLAR, RAD51, NACA, HCLS1, LY96, VAMP5, KRT8, FKBP2, ABCC3,
CANX, UBE2L3, CNOT2, S100A4, USF2, EDF1, AXL, SKIL, ACVRL1, IFITM1, NPRL2, KPNA4, ZC3H12D, JUND, TERT, ISG20, HSPA5, FOXK2, FLT3LG, PAK3, EEF1A1, CSF1, EIF4G2, PSME2, UBC,
DDX18, PSMA2, EPOR, MCL1, UQCR11, RHOD, SSR4, PSMB1, SMARCA4, CALM1, PFDN5, PECAM1, FZR1, NFKBIA, XRCC5, UCHL1, FST, MSI1, TNFRSF17, HSF1, GAPDH, KATNB1, CYB561D2, FGFR3, HSPE1,
HSP90B1, CCDC117, DBI, HAX1, RELB, ANXA2, PIM2, DAD1, GSTM4, LIFR, LDHB, COL11A2, VAV2, CXCR4, USP22, CD68
